NONHSAG021930
Homo sapiens, miEAA, NPInter mature

microRNAs (7):
hsa-miR-29a-5p, hsa-miR-330-3p, hsa-miR-3184-3p, hsa-miR-29b-2-5p, hsa-miR-6835-3p, hsa-miR-299-3p, hsa-miR-423-5p
